Organism: Homo sapiens
Source: Harmonizome dataset PFOCR Pathway Figure Associations 2023
Set type: pathway

Genes (11):
REL, BCL3, NFKB1, CYLD, TRAF3, LTBR, RELB, TAB2, NFKB2, TRAF2, LTB

Set: PMC2083698__F6
Promiscuous Mutations Activate the Non-Canonical NF-kB Pathway in Multiple Myeloma (Pathway Figure Optical Character Recognition, )
Study: PMC2083698
Link: https://pfocr.wikipathways.org/figures/PMC2083698__F6.html
